Organism: Mus musculus
Source: miEAA, miRWalk Pathways mature

microRNAs (11):
mmu-miR-146a-5p, mmu-miR-149-5p, mmu-miR-17-5p, mmu-miR-181b-5p, mmu-miR-223-3p, mmu-miR-26a-5p, mmu-miR-297a-5p, mmu-miR-30e-5p, mmu-miR-324-3p, mmu-miR-340-5p, mmu-miR-425-5p

microRNA set: mmu04140 Regulation of autophagy
